# GOMF_RRNA_ADENINE_METHYLTRANSFERASE_ACTIVITY

Organism: Homo sapiens
Source: MSigDB 2026.2.Hs, GO molecular function

rRNA (adenine) methyltransferase activity

Members (8):
- METTL5 (methyltransferase 5, N6-adenosine)
- TFB2M (transcription factor B2, mitochondrial)
- TRMT61B (tRNA methyltransferase 61B)
- ZCCHC4 (zinc finger CCHC-type containing 4)
- TFB1M (transcription factor B1, mitochondrial)
- METTL25B (methyltransferase like 25B)
- RRP8 (ribosomal RNA processing 8)
- DIMT1 (DIM1 rRNA methyltransferase and ribosome maturation factor)

Exact source: GO:0016433
